Organism: Mus musculus
Source: Gene Ontology annotations
Aspect: cellular component
Evidence codes: IBA biological aspect of ancestor; IDA direct assay

Genes annotated directly (2):
- Septin6: is active in, IBA | located in, IDA (part of helper T cell) PMID:22232702
- Septin7: is active in, IBA | located in, IDA (part of helper T cell) PMID:22232702

Genes annotated directly: is active in, IBA (11):
Septin1, Septin9, Septin4, Septin10, Septin3, Septin8, Septin14, Septin2, Septin12, Septin5, Septin11

GO term: septin ring
A tight ring-shaped structure that forms in the division plane at the site of cytokinesis; composed of members of the conserved family of filament-forming proteins called septins as well as septin-associated proteins. This type of septin structure is observed at the bud neck of budding fungal cells, at the site of cell division in animal cells, at the junction between the mother cell and a pseudohyphal projection, and also within hyphae of filamentous fungi at sites where a septum will form.
Identifier: GO:0005940
Parent terms: is a septin cytoskeleton; part of cytoskeleton; part of cell cortex
